# microcephaly 9, primary, autosomal recessive

Organism: Homo sapiens
Source: GenCC gene-disease validity submissions

Genes (1):
- CEP152 (centrosomal protein 152): strong (autosomal recessive, Labcorp Genetics (formerly Invitae)) PMID:20598275 PMID:21131973

Identifier: MONDO:0013923
